# Abnormality of finger

Organism: Homo sapiens
Source: DisGeNET, all sources
Class: Anatomical Abnormality

Score 0.1 to 0.3 (7):
- HRAS (HRas proto-oncogene, GTPase)
- KRAS (KRas proto-oncogene, GTPase)
- NRAS (NRAS proto-oncogene, GTPase)
- ATP13A2 (ATPase cation transporting 13A2)
- INPP5K (inositol polyphosphate-5-phosphatase K)
- SIL1 (SIL1 nucleotide exchange factor)
- ERI1 (exoribonuclease 1)

Score below 0.1, mostly text-mined (1):
TFAP2B

UMLS: C2674737
